Organism: Macaca mulatta
Source: Gene Ontology annotations
Aspect: molecular function
Evidence codes: IEA electronic annotation

Genes annotated directly (1):
- AASS (aminoadipate-semialdehyde synthase): enables, IEA

GO term: saccharopine dehydrogenase (NADP+, L-lysine-forming) activity
Catalysis of the reaction: L-saccharopine + H2O + NADP+ = 2-oxoglutarate + L-lysine + H+ + NADPH.
Identifier: GO:0047130
Parent terms: is a saccharopine dehydrogenase activity
